GO term: angiogenesis involved in coronary vascular morphogenesis
Species: Mus musculus
Database: Gene Ontology annotations
Description: Blood vessel formation in the heart when new vessels emerge from the proliferation of pre-existing blood vessels.
Identifier: GO:0060978
Synonyms: angiogenesis involved in cardiac vascular morphogenesis; angiogenesis involved in heart vascular morphogenesis; coronary blood vessel angiogenesis; coronary vasculature angiogenesis
Parent terms: is a angiogenesis; part of coronary vasculature morphogenesis
Child terms with annotated genes: cell migration involved in coronary angiogenesis (1)
Aspect: biological process
Evidence codes: IEA electronic annotation; IMP mutant phenotype; ISO sequence orthology; TAS traceable author statement

Genes annotated directly (6):
- Vegfa (vascular endothelial growth factor A): involved in, ISO
- Tgfbr1 (transforming growth factor, beta receptor I): involved in, IMP (occurs in coronary capillary) PMID:18718461
- Rxra (retinoid X receptor alpha): involved in, TAS PMID:20299672
- Nrp1 (neuropilin 1): involved in, IMP PMID:24401374
- Fgf2 (fibroblast growth factor 2): involved in, ISO; IEA
- Ace (angiotensin I converting enzyme): involved in, ISO

Further genes annotated to more specific terms (1):
- Pdgfrb (platelet derived growth factor receptor, beta polypeptide)
